# body wall muscle sarcomere morphology variant

Organism: Caenorhabditis elegans
Source: WormBase phenotype annotations

Any variation in the form, structure or composition of the repeating units of a myofibrils in a muscle cell that are composed of an array of overlapping thick and thin filaments, compared to control.

Genes whose perturbation gives this phenotype (121):
- abi-1 (SH3 domain-containing protein): (RNAi) WBPaper00046120
- act-1 (Actin-1): (RNAi) WBPaper00046120
- act-2 (Actin-2): (RNAi) WBPaper00046120
- act-3 (Actin-3): (RNAi) WBPaper00046120
- ahsa-1 (Activator of Hsp90 ATPase AHSA1-like N-terminal domain-containing protein): (RNAi) WBPaper00046852
- akt-1 (Serine/threonine-protein kinase akt-1): (RNAi) WBPaper00046120
- apy-1 (Apyrase apy-1): (RNAi) WBPaper00031456
- arf-1 (ADP-ribosylation factor 1-like 2): (RNAi) WBPaper00046120
- arx-4 (putative actin-related protein 2/3 complex subunit 2): (RNAi) WBPaper00046120
- atn-1 (Alpha-actinin, sarcomeric): (RNAi) WBPaper00040652; (RNAi) WBPaper00046120
- azyx-1 (Alternative N-terminal open reading frame of ZYX-1): (RNAi) WBPaper00040652; (RNAi) WBPaper00046120
- bre-1 (GDP-mannose 4,6 dehydratase 1): (RNAi) WBPaper00046120
- C06A5.13: (allele) WB:WBVar00248856
- C47B2.2 (Phosphoribosyltransferase domain-containing protein): (RNAi) WBPaper00046120
- cdc-42 (Cell division control protein 42 homolog): (RNAi) WBPaper00040652
- clp-1 (Calpain clp-1): (RNAi) WBPaper00040652; (RNAi) WBPaper00046120
- clp-4 (Calpain clp-4): (RNAi) WBPaper00040652
- clp-6 (Calpain catalytic domain-containing protein): (RNAi) WBPaper00040652
- clp-7 (Calpain catalytic domain-containing protein): (RNAi) WBPaper00040652
- cnt-1 (ANK_REP_REGION domain-containing protein;Arf-GAP with coiled-coil, ANK repeat and PH domain-containing protein 2;Truncated cnt-1): (RNAi) WBPaper00046120
- crt-1 (Calreticulin): (RNAi) WBPaper00046120
- cst-1 (Serine/threonine-protein kinase cst-1 37kDa subunit): (RNAi) WBPaper00027662
- cst-2 (Serine/threonine-protein kinase cst-1): (RNAi) WBPaper00027662
- cyk-1 (WAPL domain-containing protein): (allele) WBPaper00047037
- daf-18 (Phosphatidylinositol 3,4,5-trisphosphate 3-phosphatase and dual-specificity protein phosphatase daf-18): (RNAi) WBPaper00046120
- daf-41 (Co-chaperone protein daf-41): (RNAi) WBPaper00046852
- deb-1 (Vinculin): (RNAi) WBPaper00040652; (RNAi) WBPaper00046120
- dep-1 (Receptor-type tyrosine-protein phosphatase dep-1): (RNAi) WBPaper00046120
- dim-1 (Disorganized muscle protein 1): (allele) WBPaper00040652; (RNAi) WBPaper00040652
- dyn-1 (Dynamin): (RNAi) WBPaper00046120
- eat-18 (uncharacterized protein): (RNAi) WBPaper00040284
- eat-6 (Sodium/potassium-transporting ATPase subunit alpha): (RNAi) WBPaper00040284
- egl-19 (Voltage-dependent L-type calcium channel subunit alpha): (RNAi) WBPaper00040284
- egl-20 (Protein Wnt): (RNAi) WBPaper00040284
- egl-27 (Egg-laying defective protein 27;GATA-type domain-containing protein): (RNAi) WBPaper00040284
- egl-3 (Neuroendocrine convertase 2): (RNAi) WBPaper00040284
- elp-1 (Echinoderm microtubule-associated protein-like elp-1;HELP domain-containing protein): (RNAi) WBPaper00034698
- erm-1 (Moesin/ezrin/radixin homolog 1): (RNAi) WBPaper00046120
- F22B5.10 (Calcium load-activated calcium channel homolog): (RNAi) WBPaper00046120
- F22F7.7 (Gamma-glutamylcyclotransferase;glutathione-specific gamma-glutamylcyclotransferase): (RNAi) WBPaper00046120
- F32F2.4 (HutD family protein): (RNAi) WBPaper00040652
- F53E2.2 (Actin-depolymerizing factor 1): (RNAi) WBPaper00046120
- fem-2 (Protein phosphatase fem-2): (RNAi) WBPaper00046120
- fhod-1 (FH1/FH2 domain-containing protein 3;FH1/FH2 domain-containing protein 3-like;Formin HOmology Domain): (allele) WBPaper00047037
- fln-2 (Calponin-homology (CH) domain-containing protein;Filamin-A;ZM domain-containing protein): (RNAi) WBPaper00046120
- gap-2 (Ras GTPase-activating protein gap-2): (RNAi) WBPaper00046120
- gldi-9 (Actin interacting protein 3-like C-terminal domain-containing protein): (RNAi) WBPaper00046120
- hgo-1 (Homogentisate 1,2-dioxygenase): (RNAi) WBPaper00046120
- ifa-1 (Intermediate filament protein A;Intermediate filament protein ifa-1): (RNAi) WBPaper00046120
- ifa-3 (Intermediate filament protein ifa-3): (RNAi) WBPaper00040284
- ina-1 (Integrin alpha ina-1): (RNAi) WBPaper00040284
- itr-1 (Inositol 1,4,5-trisphosphate receptor itr-1): (RNAi) WBPaper00040284
- let-60 (Ras protein let-60): (RNAi) WBPaper00046120
- lev-10 (CUB domain-containing protein): (RNAi) WBPaper00040284
- lin-29 (C2H2-type domain-containing protein;Zinc finger transcription factor lin-29): (RNAi) WBPaper00040284
- met-2 (Histone-lysine N-methyltransferase met-2): (allele) WBPaper00062117
- mpk-1 (Mitogen-activated protein kinase mpk-1): (RNAi) WBPaper00046120
- mup-2 (Troponin T): (RNAi) WBPaper00040284
- mup-4 (Transmembrane matrix receptor MUP-4): (RNAi) WBPaper00040284
- pab-1 (Polyadenylate-binding protein): (RNAi) WBPaper00046120
- pad-2 (GDP-fucose protein O-fucosyltransferase 2): (RNAi) WBPaper00024260
- pat-2 (Integrin alpha pat-2): (RNAi) WBPaper00040652; (RNAi) WBPaper00046120
- pat-3 (Integrin beta pat-3): (RNAi) WBPaper00040652; (RNAi) WBPaper00046120
- pat-4 (Integrin-linked protein kinase homolog pat-4): (RNAi) WBPaper00040652; (RNAi) WBPaper00046120
- pat-6 (Paralyzed arrest at two-fold protein 6): (RNAi) WBPaper00040652; (RNAi) WBPaper00046120
- phaf-1 (PHAF1 protein T01G9.2): (RNAi) WBPaper00046120
- plc-3 (1-phosphatidylinositol 4,5-bisphosphate phosphodiesterase gamma plc-3): (RNAi) WBPaper00046120
- ppk-1 (PIPK domain-containing protein): (RNAi) WBPaper00046120
- ptp-1 (Tyrosine-protein phosphatase 1): (RNAi) WBPaper00046120
- ptpn-22 (Protein-tyrosine-phosphatase): (RNAi) WBPaper00046120
- pxl-1 (Paxillin homolog 1): (RNAi) WBPaper00046120
- pyk-2 (Pyruvate kinase): (RNAi) WBPaper00046120
- rho-1 (Ras-like GTP-binding protein rhoA): (RNAi) WBPaper00046120
- rol-3 (Protein roller-3): (RNAi) WBPaper00040284
- sdn-1 (Syndecan;putative syndecan): (RNAi) WBPaper00046120
- sem-5 (Sex muscle abnormal protein 5): (RNAi) WBPaper00046120
- spv-1 (F-BAR domain-containing protein;Spermathecal Physiology Variant): (RNAi) WBPaper00046120
- sqt-3 (Collagen triple helix repeat protein;Cuticle collagen 1): (RNAi) WBPaper00040284
- sti-1 (Stress-induced-phosphoprotein 1): (RNAi) WBPaper00046852
- tln-1 (FERM domain-containing protein;I/LWEQ domain-containing protein;Talin central domain-containing protein): (RNAi) WBPaper00040652; (RNAi) WBPaper00046120
- tns-1 (Tensin homolog): (RNAi) WBPaper00046120
- tra-3 (Calpain-5): (RNAi) WBPaper00040652
- ttll-12 (Tubulin--tyrosine ligase-like protein 12): (RNAi) WBPaper00046120
- uig-1 (PH domain-containing protein;Protein vav): (RNAi) WBPaper00040652
- unc-103 (Cyclic nucleotide-binding domain-containing protein;Potassium voltage-gated channel unc-103): (RNAi) WBPaper00046120
- unc-112 (Protein unc-112): (allele) WBPaper00040652; (RNAi) WBPaper00040284; (RNAi) WBPaper00040652; 2 more
- unc-120 (Serum response factor homolog): (allele) WB:WBVar00248740; (RNAi) WBPaper00040284
- unc-130 (Forkhead box protein unc-130): (RNAi) WBPaper00040284
- unc-15 (Paramyosin): (allele) WBPaper00027179; (RNAi) WBPaper00040284
- unc-22 (Twitchin;non-specific serine/threonine protein kinase): (allele) WBPaper00046636; (RNAi) WBPaper00040284
- unc-26 (Synaptojanin): (RNAi) WBPaper00040284
- unc-32 (V-type proton ATPase 116 kDa subunit a 1): (RNAi) WBPaper00040284
- unc-40 (Netrin receptor unc-40): (RNAi) WBPaper00040284
- unc-43 (Calcium/calmodulin-dependent protein kinase II association-domain domain-containing protein;Calcium/calmodulin-dependent protein kinase type II): (RNAi) WBPaper00040284
- unc-45 (UNC-45/Cro1/She4 central domain-containing protein): (allele) WBPaper00046852
- unc-46 (Lysosome-associated membrane glycoprotein 5): (RNAi) WBPaper00040284
- unc-49 (Gamma-aminobutyric acid receptor subunit beta;Neur_chan_memb domain-containing protein;Neurotransmitter-gated ion-channel ligand-binding domain-containing protein;Neurotransmitter-gated ion-channel transmembrane domain-containing protein;uncharacterized protein): (RNAi) WBPaper00040284
- unc-5 (Netrin receptor unc-5): (RNAi) WBPaper00040284
- unc-52 (Basement membrane proteoglycan;Basement membrane-specific heparan sulfate proteoglycan core protein;Ig-like domain-containing protein): (RNAi) WBPaper00040284; (RNAi) WBPaper00040652
- unc-59 (Septin): (RNAi) WBPaper00040284
- unc-60 (Actin-depolymerizing factor 2): (RNAi) WBPaper00040284
- unc-61 (Septin;Septin-type G domain-containing protein): (RNAi) WBPaper00040284
- unc-62 (Homeobox protein unc-62): (RNAi) WBPaper00040284
- unc-71 (Disintegrin and metalloproteinase domain-containing protein unc-71): (RNAi) WBPaper00040284
- unc-73 (CRAL-TRIO domain-containing protein;DH domain-containing protein;Rho guanine nucleotide exchange factor 26;Triple functional domain protein): (RNAi) WBPaper00046120
- unc-78 (Actin-interacting protein 1): (RNAi) WBPaper00040284
- unc-82 (Protein kinase domain-containing protein): (RNAi) WBPaper00040284; (RNAi) WBPaper00040652
- unc-84 (Nuclear migration and anchoring protein unc-84): (RNAi) WBPaper00040284
- unc-85 (putative histone chaperone asf-1): (RNAi) WBPaper00040284
- unc-87 (Protein unc-87): (RNAi) WBPaper00040284
- unc-89 (Muscle M-line assembly protein unc-89): (allele) WB:WBVar00144017; (RNAi) WBPaper00040284; (RNAi) WBPaper00040652
- unc-94 (Tropomodulin): (allele) WB:WBVar00248856
- unc-95 (LIM domain-containing protein unc-95): (allele) WB:WBVar00248845
- unc-96 (CRE-UNC-96 protein): (RNAi) WBPaper00040284
- unc-97 (LIM domain-containing protein unc-97): (RNAi) WBPaper00040284; (RNAi) WBPaper00040652; (RNAi) WBPaper00046120
- unc-98 (Zinc finger protein unc-98): (allele) WBPaper00005938; (RNAi) WBPaper00040284
- vab-10 (Calponin-homology (CH) domain-containing protein;GAR domain-containing protein;Microtubule-actin cross-linking factor 1;Nesprin-1;Spectrin beta chain): (RNAi) WBPaper00040284; (RNAi) WBPaper00046120
- vav-1 (Protein vav;Protein vav-1): (RNAi) WBPaper00046120
- Y1A5A.1 (LIM zinc-binding domain-containing protein): (RNAi) WBPaper00046120
- ZK593.11 (ncRNA): (RNAi) WBPaper00046120
- zyx-1 (Zyxin): (RNAi) WBPaper00040652; (RNAi) WBPaper00046120

Further genes annotated to more specific terms (137):
- aman-1 (Alpha-mannosidase)
- asd-2 (K Homology domain-containing protein;RNA-binding protein asd-2)
- asps-1 (TUG ubiquitin-like domain-containing protein)
- atg-16.2 (Autophagic-related protein 16.2)
- bltp-3B (Chorein N-terminal domain-containing protein)
- C05D9.3 (Integrin beta epidermal growth factor-like domain-containing protein;putative integrin beta-like protein C05D9.3)
- C10E2.2 (F-box domain-containing protein)
- C27H6.9 (Mitochondrial genome maintenance exonuclease 1)
- C29F5.8 (DOMON domain-containing protein)
- C33D9.13 (uncharacterized protein)
- C43E11.9 (60S ribosome subunit biogenesis protein NIP7 homolog)
- C50F2.4 (DUF281 domain-containing protein)
- C53B4.3 (Major facilitator superfamily (MFS) profile domain-containing protein)
- cdc-6 (Cell division control protein)
- chp-1 (Cysteine and histidine-rich domain-containing protein 1)
- clc-3 (CLaudin-like in Caenorhabditis)
- cpna-1 (Copine family protein 1)
- crml-1 (CARMIL pleckstrin homology domain-containing protein)
- cuc-1 (Copper transport protein ATOX1)
- cul-3 (Cullin family profile domain-containing protein;Cullin neddylation domain-containing protein;Cullin-3)
- cutc-1 (Copper homeostasis protein cutC homolog)
- cysl-1 (Cysteine synthase 1)
- D1007.4 (AD domain-containing protein)
- D2030.3 (Fanconi anemia group I protein)
- daf-2 (Insulin-like receptor subunit beta;Protein kinase domain-containing protein;receptor protein-tyrosine kinase)
- dgk-2 (DAGKc domain-containing protein;Diacylglycerol kinase)
- ebax-1 (SWIM-type domain-containing protein)
- eftu-2 (Tr-type G domain-containing protein)
- ehbp-1 (EH domain-binding protein 1)
- elt-6 (Transcription factor elt-6)
- emb-9 (Collagen alpha-1(IV) chain)
- epi-1 (Laminin-like protein epi-1)
- F20D12.7 (Ion_trans domain-containing protein)
- F20D6.10 (uncharacterized protein)
- F32B5.7 (Glycine-rich domain-containing protein 1;VWFD domain-containing protein)
- F42C5.9 (PH domain-containing protein)
- F46F11.1 (Inositol hexakisphosphate and diphosphoinositol-pentakisphosphate kinase)
- F47F2.1 (cAMP-dependent protein kinase, catalytic subunit-like)
- F48E3.9 (Trichohyalin)
- F52A8.1 (DUF2650 domain-containing protein)
- fat-3 (Delta(6)-fatty-acid desaturase fat-3;Fatty acid desaturase domain-containing protein)
- fbxa-114 (F-box domain-containing protein)
- fbxl-1 (F-box/LRR-repeat protein fbxl-1)
- glb-10 (Globin domain-containing protein)
- glb-18 (Globin domain-containing protein)
- gst-12 (glutathione transferase)
- gst-40 (Glutathione S-transferase)
- haf-2 (ABC-type antigen peptide transporter)
- his-37 (Histone H4)
- hlh-1 (Myoblast determination protein 1 homolog)
- hpo-28 (Major sperm protein)
- inso-1 (BTB domain-containing protein)
- inx-15 (Innexin)
- K05F1.13 (C2H2-type domain-containing protein)
- K05F1.14 (uncharacterized protein)
- K11D9.5 (ncRNA)
- kin-10 (Casein kinase II subunit beta)
- lect-2 (Leukocyte cell-derived chemotaxin-2 homolog)
- lgg-3 (Ubiquitin-like protein atg-12)
- lim-9 (LIM domain protein;LIM zinc-binding domain-containing protein;Protein espinas)
- lmn-1 (Lamin-1)
- lron-12 (eLRR (extracellular Leucine-Rich Repeat) ONly)
- mbd-2 (Methyl-CpG binding protein 2/3 C-terminal domain-containing protein)
- mdh-2 (Malate dehydrogenase, mitochondrial)
- mei-1 (Meiotic spindle formation protein mei-1)
- mel-26 (Protein maternal effect lethal 26;Protein roadkill)
- mir-356.1 (ncRNA)
- mir-356.2 (ncRNA)
- mon-2 (Monensin-resistant homolog 2)
- mpst-1 (Putative thiosulfate sulfurtransferase mpst-1)
- mtm-3 (Phosphatidylinositol-3,5-bisphosphate 3-phosphatase MTMR3)
- myo-3 (Myosin-3)
- ndus-8 (putative NADH dehydrogenase)
- nhr-40 (Nuclear hormone receptor family member nhr-40)
- nmy-2 (Myosin-11)
- nobh-1 (RNA-binding protein NOB1)
- nsf-1 (Vesicle-fusing ATPase)
- nssp-4 (uncharacterized protein)
- nstp-10 (GDP-fucose transporter;Sugar phosphate transporter domain-containing protein)
- pat-11
- pat-12 (Protein pat-12)
- pat-9 (C2H2-type domain-containing protein;Zinc finger protein pat-9)
- pcbd-1 (Putative pterin-4-alpha-carbinolamine dehydratase)
- pfn-3 (Profilin-3)
- pigo-1 (GPI ethanolamine phosphate transferase 3)
- pmk-3 (Mitogen-activated protein kinase pmk-3;mitogen-activated protein kinase)
- pqn-59 (Prion-like (glutamine/asparagine-rich) domain bearing protein pqn-59)
- prmt-1 (Protein arginine N-methyltransferase 1)
- R02F2.7 (Myb-binding protein 1A-like protein)
- R119.3 (DeHydrogenases, Short chain)
- rab-8 (Ras-related protein Rab-8A)
- rbm-26 (C3H1-type domain-containing protein;RRM domain-containing protein)
- rbm-34 (RRM domain-containing protein)
- repo-1 (Splicing factor 3A subunit 2)
- rha-2 (Putative ATP-dependent RNA helicase rha-2)
- ric-7 (CRAL-TRIO domain-containing protein;DUF1336 domain-containing protein;uncharacterized protein)
- rmd-2 (TPR_REGION domain-containing protein)
- sca-1 (Calcium-transporting ATPase)
- scc-2 (Nipped-B-like protein scc-2)
- sdz-4 (F-box domain-containing protein)
- sec-24.2 (uncharacterized protein)
- slc-5A12 (Sodium-dependent multivitamin transporter)
- sma-1 (Spectrin beta chain)
- smn-1 (Tudor domain-containing protein)
- sod-1 (Superoxide dismutase)
- sur-2 (Mediator of RNA polymerase II transcription subunit 23)
- swsn-7 (ARID domain-containing protein;SWI/SNF chromatin remodeling complex subunit swsn-7)
- T09A5.5 (uncharacterized protein)
- T10B11.6 (Transmembrane protein 53)
- T10B11.8 (BACK domain-containing protein)
- T14A8.2 (MS Related Protein)
- T25G3.3 (60S ribosomal export protein NMD3)
- T27E9.2 (Cytochrome b-c1 complex subunit 6)
- tbce-1 (Tubulin-specific chaperone E)
- tnt-3 (TropoNin T;Troponin T)
- tomm-7 (Mitochondrial import receptor subunit TOM7 homolog)
- tpi-1 (Triosephosphate isomerase)
- tre-1 (Trehalase)
- trpp-11 (Foie-gras_1 domain-containing protein;TRAPP II complex TRAPPC10 C-terminal domain-containing protein;Trafficking protein particle complex subunit 11 domain-containing protein)
- ttr-35 (Transthyretin-like family protein)
- ttr-36 (Transthyretin-like family protein)
- ufbp-1 (DDRGK domain-containing protein 1)
- unc-23 (BAG domain-containing protein)
- unc-27 (Troponin I 2)
- unc-29 (Acetylcholine receptor subunit beta-type unc-29)
- unc-54 (Myosin-4)
- vpr-1 (Major sperm protein)
- vps-11 (Vacuolar protein sorting-associated protein 11 homolog)
- vps-32.1 (Charged multivesicular body protein 4b)
- W04A8.4 (3'-5' exonuclease domain-containing protein)
- W04C9.4 (uncharacterized protein)
- Y105C5A.1268 (Transposase)
- ZC395.4 (uncharacterized protein)
- ZC487.1 (ATP-grasp domain-containing protein)
- ZK1236.12 (ncRNA)
- ztf-17 (Zinc finger transcription factor family protein 17)
- ztf-8 (C2H2-type domain-containing protein)

Identifier: WBPhenotype:0001889
Parent terms: is a body wall muscle morphology variant
Child terms with annotated genes: body wall muscle thin filament variant (28); body wall muscle thick filament variant (158); body wall muscle dense body variant (3); M line variant (2)
